Disease: 46,XY sex reversal 6
Species: Danio rerio
Database: Alliance of Genome Resources disease annotations
Description: A 46 XY sex reversal characterized by an XY karyotype, phenotypically female genitalia and failure to develop secondary sexual characteristics at puberty including menstruation that has material basis in heterozygous mutation in the MAP3K1 gene on chromosome 5q11.2.
Identifier: DOID:0111769
Synonyms: 46,XY GONADAL DYSGENESIS, PARTIAL OR COMPLETE, MAP3K1-RELATED; 46,XY sex reversal, type 6; MAP3K1-related 46,XY sex reversal, partial or complete; SRXY6
Parent terms: is a autosomal dominant disease; is a 46,XY complete gonadal dysgenesis
Evidence codes: IEA electronic annotation

Associated genes (1):
- map3k1 (mitogen-activated protein kinase kinase kinase 1, E3 ubiquitin protein ligase): implicated via orthology, IEA based on MAP3K1 (Hsa)
